Organism: Mus musculus
Source: Enrichr library MGI Mammalian Phenotype Level 4 2024
Set type: genes associated with a phenotype
Resource: http://www.informatics.jax.org/

Genes (40):
Ltn1, Cebpb, Dst, Scn8a, Tnnt1, Selenon, Smn1, Ryr1, Chchd10, Lep, Sypl2, Magel2, Myoz2, Pomgnt1, Foxn1, Mbnl2, Klhl40, Lmna, Agtpbp1, Afg3l2, Lmod3, Hspd1, Mbnl3, Prkab2, Runx3,
Adamts10, Dusp1, Ep300, Arhgap26, Mnx1, Mtm1, Matr3, Dmd, Myoz1, Npl, Eif3f, Neb, Ighmbp2, Dnm2, Sod2

Set: Decreased Skeletal Muscle Fiber Size MP:0009400
